Set: Yaba-like disease virus 145R protein (gene: 145R)
Species: Homo sapiens
Database: Enrichr library Virus-Host PPI P-HIPSTer 2020
Set type: human proteins that interact, or are predicted to interact, with a virus or viral protein
Resource: http://phipster.org/

Genes (19):
- BAG3 (BAG cochaperone 3)
- APP (amyloid beta precursor protein)
- YWHAG (tyrosine 3-monooxygenase/tryptophan 5-monooxygenase activation protein gamma)
- SRC (SRC proto-oncogene, non-receptor tyrosine kinase)
- VARS1 (valyl-tRNA synthetase 1)
- SFN (stratifin)
- YWHAE (tyrosine 3-monooxygenase/tryptophan 5-monooxygenase activation protein epsilon)
- STAT1 (signal transducer and activator of transcription 1)
- HSPA4 (heat shock protein family A (Hsp70) member 4)
- ESR1 (estrogen receptor 1)
- YWHAH (tyrosine 3-monooxygenase/tryptophan 5-monooxygenase activation protein eta)
- STAT3 (signal transducer and activator of transcription 3)
- BRCA1 (BRCA1 DNA repair associated)
- ADRB2 (adrenoceptor beta 2)
- YWHAB (tyrosine 3-monooxygenase/tryptophan 5-monooxygenase activation protein beta)
- YWHAQ (tyrosine 3-monooxygenase/tryptophan 5-monooxygenase activation protein theta)
- YWHAZ (tyrosine 3-monooxygenase/tryptophan 5-monooxygenase activation protein zeta)
- GRB2 (growth factor receptor bound protein 2)
- OPRL1 (opioid related nociceptin receptor 1)
